regulation of testosterone biosynthetic process
Mus musculus, Gene Ontology annotations

Any process that modulates the frequency, rate or extent of testosterone biosynthetic process.

Identifier: GO:2000224
Parent terms: is a regulation of ketone biosynthetic process; is a regulation of steroid biosynthetic process
Regulates: regulates testosterone biosynthetic process
Child terms with annotated genes: negative regulation of testosterone biosynthetic process (4)
Aspect: biological process
Evidence codes: IDA direct assay; IMP mutant phenotype; ISO sequence orthology

Genes annotated directly (6):
- Gprc6a (G protein-coupled receptor, family C, group 6, member A): involved in, IMP PMID:21333348
- Bglap2 (bone gamma-carboxyglutamate protein 2): involved in, IMP PMID:21333348
- Cmtm2a (CKLF-like MARVEL transmembrane domain containing 2A): acts upstream of or within, IDA PMID:19398553
- Prkg1 (protein kinase, cGMP-dependent, type I): involved in, ISO
- Creb1 (cAMP responsive element binding protein 1): involved in, IDA PMID:21333348
- Bglap (bone gamma carboxyglutamate protein): involved in, IMP PMID:21333348

Further genes annotated to more specific terms (4):
Dkkl1, Fancd2os, Ggcx, Wnt4
